# extracellularly glycine-gated ion channel activity

Organism: Sus scrofa
Source: Gene Ontology annotations
Aspect: molecular function
Evidence codes: IEA electronic annotation

Enables the transmembrane transfer of an ion by a channel that opens when glycine is bound by the channel complex or one of its constituent parts on the extracellular side of the plasma membrane.

Genes annotated directly (1):
- GLRB (glycine receptor beta): enables, IEA

Further genes annotated to more specific terms (4):
- GLRA1 (glycine receptor alpha 1)
- GLRA2 (glycine receptor alpha 2)
- GLRA3 (glycine receptor alpha 3)
- LOC100525376 (glycine receptor subunit alpha-4)

Identifier: GO:0016933
Synonyms: extracellular-glycine-gated ion channel activity
Parent terms: is a excitatory extracellular ligand-gated monoatomic ion channel activity
Child terms with annotated genes: extracellularly glycine-gated chloride channel activity (5)
